microRNA set: rno04720 Long term potentiation
Species: Rattus norvegicus
Database: miEAA, miRWalk Pathways mature

microRNAs (7):
- rno-miR-1-3p
- rno-miR-132-3p
- rno-miR-181a-5p
- rno-miR-290
- rno-miR-328a-3p
- rno-miR-494-3p
- rno-miR-499-5p
